Organism: Homo sapiens
Source: Harmonizome dataset GeneRIF Biological Term Annotations
Set type: biological term
Association: gene-biological term associations from literature-supported statements describing functions of genes
Measurement: association by literature curation

Genes (598):
TCEA3 SIAH1 ERBB2 PSEN1 EP300 SKIL PTPRC TGFB1 CHST11 BST2 SLC2A10 BMP4 CSF1 HRAS IL15 KLF5 CLDN11 CLIC4 SPTBN1 PPM1A LRP1 GATA2 PRKAR1A FSTL1 RAC1
MIR145 NKX2-1 MMP9 PAK2 MIR21 GH2 TERT CALR TPM1 ROCK1 ANOS1 CASR SERPINH1 MED15 PLAU PPARG DLX1 RUNX1T1 USP11 AKT1 NR0B2 GABRB3 S100A4 HAVCR2 TP73
IL1A NUP214 PIAS1 GH1 CBL CAV2 SNX25 GDF6 MIR424 EID2 CCN3 CCNDBP1 DIAPH3 CCN5 DVL2 ETS1 PTPN14 MIR218-1 CGN MAP3K20 ZNF804A CTF1 SMAD3 MAFG CTLA4
SAP130 CSNK1E ADAMTSL2 TRAF6 MYC FLT1 MRTFB ATM SHC1 ZNF217 MAP3K7 PHB1 CCN1 F2R MMP7 NR2F2 CASP3 FAM3C MAPK8 EMILIN1 HSPA4 ZFYVE9 MKNK1 TRAF4 MIR584
MRTFA HSP90AA1 SKP2 MIR373 CDC42 NUAK2 XIAP NDRG2 H2AX DYNLRB2 DLX4 F2 GTF2H2 FHL2 TNFRSF18 SORT1 MMP10 STK11 PTH1R CD4 FOXP3 RGS3 DAB2 IL6 PML
DAND5 RECK SMAD4 EBI3 FNDC1 RB1 ZNF512B HPSE GCNT2 MEN1 SP3 IL32 ANGPTL4 CXCR4 MTOR PTP4A3 EIF3I LTBP2 CFL1 AMBP MST1R JUN EGF SKI NOX4
FOXH1 SMARCA4 CDKN2B IL12A TP53 ACVR1C DCN APCS RRAS2 ARRB2 NR2C2 ESR1 ZFYVE16 RUNX3 PDPK1 WNT3A NFKB1 MMP1 PDPN ITGA5 CD69 LMO1 PDGFA CCN2 THBS1
CLU AGTR1 RAD51 MMP26 TNFRSF11B ALK TPSAB1 EED GDF15 LDLRAD4 ADAM17 IGFBP7 PIAS4 MMP2 GDF2 FGF2 SMURF2 LIF MAPK1 TAC1 TGFBR1 IL2RA PRKAR2A ATF2 ACVR1B
GATA6 E2F1 IRX1 VIM TCF15 DEFB4A GADD45B CRP DTL INHA PMEPA1 LEFTY1 BAMBI CD274 FOSL1 ELF3 MAPRE3 TOLLIP BGN FURIN EEF1A1 FPR3 MSH2 RHOB IKBKB
STK11IP NOTCH1 GSK3B SCUBE3 TGFBR3 ITGAV ZNF451 NCOA6 CFTR BCL2L11 SNAI2 TSC22D1 CD1D VWC2L KDR PRDM16 ITGB8 TRIB3 APC FBLN1 NRP1 AOC3 SMAD7 CPD FN1
CYSLTR1 TGFB2 TGIF1 LTBP1 CD8B PAX3 HSP90B1 GFI1B COL2A1 WNT1 IGFBP3 CTSB BANP ITGB6 CDK2AP1 FSCN1 ETV1 IFNG BRCA1 LGALS9 MIR192 HMOX1 SMAD9 STAT3 GREM1
NEDD9 ERBIN RUNX1 UGDH NOTCH4 NLRP3 FZR1 BCR FOXD1 OTUB1 ENG HIF1A HGF DIP2A AR MIR26A1 CRTAC1 MIR520C CDH2 CDH5 MIR93 FGFR1 NEDD4L CITED2 MIR590
RNF11 SP1 TAB1 KLF14 PHACTR1 SPTAN1 MMP14 MUC5B LEP IL4R ACTA2 SHH FOXP1 HMGA2 HOXB9 PTTG1 BTRC THRA LPAR1 GZMB IL4 IL17A FLI1 LRRC32 NPM1
CEBPB EDN1 PLA2G4A GIPC1 SRC SERPINE1 ARHGEF2 HHEX HDAC2 MS4A1 CXCL12 ITGB3 ITGB1 CSTB ZFHX3 CBLB RUNX2 ACVRL1 LIMK2 POMC MUC5AC IL23A EGFR SMAD1 IGF1R
ID1 IL13 TWSG1 NF1 IRF1 CD2AP RHOA IRF8 PRKCB WWP1 KLK3 TGM2 CSK KIR2DL3 RB1CC1 CLDN4 CDH1 SMURF1 SIX1 MIR34A BMP7 FGF8 PTPRK HSP90AB1 MIR24-1
GATA3 REG4 PTHLH F2RL1 ALCAM MTMR4 SMAD2 CDH11 ALOX5 OCIAD2 EZR PIK3CA NGF GLI2 KLF4 PICK1 CIITA MEF2A IQGAP1 SERPINB3 CILP RELN MUC4 NODAL FOXL2
TRIM11 TIMP3 ALDH1A1 CD8A ICAM1 CD109 ITGA2 ITGA3 MAPK14 CASP9 KLF10 WWTR1 DACH1 CDKN1B LTA FBN3 TNC SLC2A1 INHBA CTNNB1 DYNLRB1 STAT1 CXCL9 PAPPA EPAS1
CD44 AEBP1 USP15 LTBP3 ZEB2 EIF4E ABL1 IL21 MIR146B CTSL APOB ASPN PLOD2 ACVR1 CST3 INHBB SPARC ELN ID3 RNF111 EZH2 FGF4 MIR503 STK17B ID4
HSF1 CDKN1C PADI4 CHUK IGF2R IL10 GDF11 IL2 ID2 MXD1 FAP STRAP XPO1 HTRA1 CTNND1 TXNIP BMPR1B PTGS2 FOSL2 CCL11 COMP PRKCD COL1A1 MIR155 PDGFRA
HNF1B IRF2BP1 NT5E NANOG GPNMB POSTN IL9 EGR1 VEGFA MECOM FPR2 MIR10A GSDMA SIRT1 IGF1 FBXO11 NAB2 DIO3 ADAMTS5 MIR10B MAP2K1 CCL26 CDK2 YY1 EPO
PLAUR UBE2I CADM1 PIK3CG BMPR2 SNAI1 ZEB1 SIGLEC15 PIWIL2 TLR2 SPON1 YBX1 PPARD RLIM PTK2 MIR205 TP63 BMP2 DVL3 GDF3 TSLP KDM6B APP SOX9 HIPK2
CDKN1A TGFB3 GATA4 CAT IL18 TGFBR2 TGFBI TLR4 AHR NOS2 MIXL1 IL1B TNF BIRC5 FERMT1 IL7 ATF3 MIR182 CSNK1G2 HSPA5 CEACAM6 PIN1 IRAK2 TAL1 KLK10
PARP1 SMAD5 CRIPTO KAT2B CSF2 AGT CEACAM5 ITGB5 A2M SMAD6 MIR25 STUB1 UCHL5 CCND1 HEXIM1 NUP153 MIR128-1 CCL2 PTEN BCL2 MIF SLC7A11 VPS39 LEMD3 TNFSF18
PAWR VEGFC SIK1 NR3C1 MIR106B BMPR1A SOD2 PCOLCE COL1A2 YAP1 ADAMTS4 PDGFB MAPK3 SPTBN2 NPPB GRAP EFEMP2 TRIM33 ECM1 IL5 GULP1 TGFA CCL17

Gene set: tgfbeta
